mirtazapine CTD 00001675
Homo sapiens, Enrichr library DSigDB

Set type: genes related to a drug: targets, kinase assay hits, perturbation signatures and literature links
Resource: http://tanlab.ucdenver.edu/DSigDB/DSigDBv1.0/

Genes (11):
CYP2C19 CYP2C9 CYP2D6 HMGCS1 HTR2C PRL SCD SLC22A2 SLC2A4 SLC2A5 SREBF1
